Organism: Candida albicans SC5314
Source: Gene Ontology annotations
Aspect: molecular function
Evidence codes: IBA biological aspect of ancestor; IEA electronic annotation

Genes annotated directly (2):
- BTS1 (farnesyltranstransferase): enables, IBA
- ERG20: contributes to, IEA

GO term: geranylgeranyl diphosphate synthase activity
Catalysis of the reaction: (2E,6E)-farnesyl diphosphate + isopentenyl diphosphate = (2E,6E,10E)-geranylgeranyl diphosphate + diphosphate.
Identifier: GO:0004311
Synonyms: farnesyltranstransferase activity; geranylgeranyl pyrophosphate synthase activity; geranylgeranyl pyrophosphate synthetase activity; geranylgeranyl-diphosphate synthase activity; geranylgeranyl-PP synthetase activity
Parent terms: is a prenyl diphosphate synthase activity
